Set: posterior paraventricular nucleus
Species: Homo sapiens
Database: Harmonizome dataset TISSUES Text-mining Tissue Protein Expression Evidence Scores
Description: The posterior of the two nuclei paraventriculares thalami. (BRENDA Tissue and Enzyme Source Ontology, BTO_0002456)
Set type: tissue
Association: protein-tissue associations from automated text-mining of biomedical literature
Measurement: association by text-mining

Genes (10):
- FOS (Fos proto-oncogene, AP-1 transcription factor subunit)
- GRIN2D (glutamate ionotropic receptor NMDA type subunit 2D)
- GRIK1 (glutamate ionotropic receptor kainate type subunit 1)
- GRIA4 (glutamate ionotropic receptor AMPA type subunit 4)
- FOSB (FosB proto-oncogene, AP-1 transcription factor subunit)
- GRIA1 (glutamate ionotropic receptor AMPA type subunit 1)
- SYP (synaptophysin)
- TRH (thyrotropin releasing hormone)
- CRH (corticotropin releasing hormone)
- NPS (neuropeptide S)
